H3ac_myocyte_mm9_1 (part 3 of 3)
Mus musculus (genes given as human orthologs), Harmonizome dataset ENCODE Histone Modification Site Profiles

Set type: histone modification site profile
Association: gene-histone modification site profile associations by modification of histone near gene in cell line
Measurement: histone DNA-binding by ChIP-seq

Genes, continued:
RBM42, RBM45, RBM48, RBM5, RBM6, RBM7, RBMS1, RBMXL1, RBPMS2, RBSN, RBX1, RC3H1, RC3H2, RCAN1, RCAN3, RCBTB1, RCBTB2, RCC1, RCC1L, RCC2, RCCD1, RCE1, RCHY1, RCL1, RCN1,
RCN2, RCOR1, RCOR2, RCOR3, RDH10, RDH13, RDH14, RDX, RECQL, RECQL4, RECQL5, REEP3, REEP5, REL, RELA, RELB, RELCH, RELL1, RELT, REM1, REPIN1, REPS1, RER1, RERE, RESF1,
REST, RETREG1, RETREG2, RETREG3, RETSAT, REV1, REV3L, REX1BD, REXO1, REXO2, REXO4, RFC1, RFC2, RFC4, RFESD, RFFL, RFK, RFNG, RFT1, RFWD3, RFX3, RFX5, RFX7, RFXAP, RGL3,
RGMA, RGMB, RGP1, RGS12, RGS19, RGS2, RGS7, RGS9BP, RHBDD1, RHBDD2, RHBDD3, RHBDF1, RHEB, RHNO1, RHOA, RHOB, RHOBTB2, RHOBTB3, RHOC, RHOD, RHOG, RHOQ, RHOT1, RHOT2, RHOU,
RIC1, RIC8A, RIC8B, RICTOR, RIDA, RIF1, RILPL1, RILPL2, RIMOC1, RIN1, RIN3, RING1, RINT1, RIOK1, RIOK2, RIOK3, RIOX1, RIOX2, RIPK1, RIPK2, RIPOR1, RITA1, RMC1, RMDN1, RMDN2,
RMDN3, RMI1, RMI2, RMND1, RMND5A, RMND5B, RMP64, RMRP, RNASE4, RNASEH1, RNASEH2A, RNASEH2C, RNASEK, RND3, RNF10, RNF103, RNF11, RNF111, RNF114, RNF115, RNF122, RNF123, RNF126, RNF13, RNF135,
RNF138, RNF139, RNF14, RNF141, RNF145, RNF146, RNF149, RNF150, RNF151, RNF157, RNF166, RNF167, RNF168, RNF169, RNF170, RNF185, RNF187, RNF19A, RNF19B, RNF2, RNF20, RNF214, RNF215, RNF216, RNF217,
RNF24, RNF26, RNF31, RNF34, RNF38, RNF4, RNF40, RNF41, RNF44, RNF6, RNF7, RNF8, RNFT1, RNFT2, RNGTT, RNH1, RNLS, RNMT, RNPC3, RNPEPL1, RNPS1, RNU12, RO60, ROBO1, ROCK1,
ROCK2, ROM1, ROMO1, ROPN1L, ROR1, RP9, RPA1, RPA2, RPA3, RPAIN, RPAP1, RPAP2, RPAP3, RPE, RPF2, RPGRIP1L, RPIA, RPL10A, RPL11, RPL12, RPL13, RPL13A, RPL14, RPL15, RPL17,
RPL18, RPL18A, RPL19, RPL21, RPL22, RPL22L1, RPL23, RPL23A, RPL24, RPL27, RPL27A, RPL28, RPL29, RPL3, RPL30, RPL31, RPL32, RPL34, RPL35, RPL35A, RPL36, RPL36AL, RPL37A, RPL38, RPL4,
RPL5, RPL6, RPL7, RPL7A, RPL7L1, RPL8, RPL9, RPLP0, RPLP1, RPLP2, RPN1, RPN2, RPP14, RPP21, RPP30, RPP38, RPRD1A, RPRD1B, RPRD2, RPS10, RPS11, RPS12, RPS13, RPS14, RPS15,
RPS15A, RPS16, RPS17, RPS18, RPS19, RPS19BP1, RPS2, RPS20, RPS21, RPS23, RPS24, RPS25, RPS27, RPS27A, RPS27L, RPS29, RPS3A, RPS5, RPS6, RPS6KA1, RPS6KA3, RPS6KA5, RPS6KB1, RPS6KB2, RPS7,
RPS8, RPS9, RPSA, RPTOR, RPUSD2, RPUSD3, RPUSD4, RRAGA, RRAGC, RRAGD, RRAS2, RRBP1, RREB1, RRM1, RRM2B, RRN3, RRP12, RRP15, RRP1B, RRP7A, RRP8, RRS1, RSBN1, RSBN1L, RSF1,
RSL1D1, RSL24D1, RSPH3, RSPRY1, RSRC1, RSU1, RTCA, RTCB, RTF1, RTF2, RTKN, RTN3, RTN4, RTN4IP1, RTRAF, RUBCN, RUBCNL, RUFY1, RUFY2, RUMY1, RUNDC1, RUNDC3B, RUNX1, RUNX2, RUSC2,
RUSF1, RUVBL1, RUVBL2, RWDD1, RWDD2A, RWDD2B, RWDD3, RWDD4, RXRA, RXRB, RXYLT1, RYBP, RYK, S100A10, S100A6, S100PBP, S1PR1, S1PR2, SAAL1, SAC3D1, SACM1L, SAE1, SAFB, SAFB2, SAMD1,
SAMD4A, SAMD4B, SAMD8, SAMM50, SAMTOR, SANBR, SAP130, SAP18, SAP30, SAP30BP, SAP30L, SAPCD2, SAR1A, SAR1B, SARAF, SARS1, SARS2, SART1, SART3, SASH1, SASS6, SATB2, SAV1, SAYSD1, SBDS,
SBF1, SBF2, SBK1, SBNO1, SC5D, SCAF1, SCAF11, SCAF4, SCAF8, SCAI, SCAMP1, SCAMP2, SCAMP4, SCAND1, SCAP, SCAPER, SCARB2, SCARNA13, SCARNA17, SCARNA2, SCCPDH, SCD, SCFD1, SCFD2, SCLT1,
SCLY, SCMH1, SCN1B, SCNM1, SCO1, SCP2, SCRN2, SCRN3, SCYL1, SCYL2, SCYL3, SDAD1, SDC1, SDC2, SDCBP, SDCCAG8, SDE2, SDF2, SDF4, SDHA, SDHAF1, SDHAF2, SDHAF4, SDHB, SDHC,
SDHD, SEC11A, SEC11C, SEC13, SEC14L1, SEC16A, SEC22A, SEC22B, SEC22C, SEC23A, SEC23B, SEC23IP, SEC24A, SEC24B, SEC24C, SEC24D, SEC31A, SEC61A1, SEC61A2, SEC61B, SEC61G, SEC62, SEC63, SECISBP2, SECISBP2L,
SEH1L, SEL1L, SELENOF, SELENOH, SELENOI, SELENOK, SELENON, SELENOO, SELENOS, SELENOT, SELENOW, SEM1, SEMA3E, SEMA4B, SEMA4C, SEMA6A, SEMA6D, SEMA7A, SENP1, SENP2, SENP3, SENP5, SENP6, SENP7, SENP8,
SEPHS1, SEPHS2, SEPSECS, SEPTIN10, SEPTIN11, SEPTIN2, SEPTIN7, SEPTIN8, SERAC1, SERBP1, SERF1A, SERF2, SERINC1, SERINC2, SERINC3, SERINC4, SERINC5, SERP1, SERPINB6, SERPINF1, SERPINH1, SERPINI1, SERTAD1, SERTAD2, SERTAD3,
SERTAD4, SESN1, SESN2, SESN3, SESTD1, SET, SETBP1, SETD1A, SETD1B, SETD2, SETD3, SETD4, SETD5, SETD6, SETD7, SETDB1, SETDB2, SETX, SF1, SF3A1, SF3A2, SF3B1, SF3B2, SF3B3, SF3B4,
SF3B5, SF3B6, SFMBT1, SFPQ, SFR1, SFSWAP, SFT2D1, SFT2D2, SFT2D3, SFXN1, SGCB, SGF29, SGMS1, SGPL1, SGPP1, SGSH, SGSM2, SGSM3, SGTB, SH2B1, SH2B2, SH2B3, SH3BGRL2, SH3BGRL3, SH3BP2,
SH3BP4, SH3BP5, SH3BP5L, SH3GL1, SH3GLB1, SH3KBP1, SH3PXD2A, SH3PXD2B, SH3RF1, SHARPIN, SHB, SHC1, SHF, SHFL, SHISA4, SHISA5, SHLD2, SHMT2, SHOC2, SHOX2, SHPK, SHPRH, SHQ1, SIAH1, SIAH2,
SIDT2, SIGMAR1, SIK1, SIK2, SIK3, SIKE1, SIL1, SIM2, SIMC1, SIN3A, SIN3B, SINHCAF, SIPA1L1, SIRAL1, SIRT1, SIRT3, SIRT7, SIVA1, SIX1, SIX4, SKA2, SKA3, SKAP2, SKI, SKIC3,
SKIC8, SKIL, SKP1, SKP2, SLAIN2, SLBP, SLC10A7, SLC11A2, SLC12A2, SLC12A4, SLC12A6, SLC12A7, SLC15A4, SLC16A1, SLC16A6, SLC17A5, SLC18A1, SLC18B1, SLC19A2, SLC1A4, SLC1A5, SLC20A1, SLC20A2, SLC22A15, SLC22A23,
SLC23A2, SLC25A1, SLC25A10, SLC25A11, SLC25A15, SLC25A17, SLC25A20, SLC25A24, SLC25A25, SLC25A26, SLC25A28, SLC25A3, SLC25A30, SLC25A32, SLC25A33, SLC25A36, SLC25A37, SLC25A38, SLC25A39, SLC25A4, SLC25A40, SLC25A44, SLC25A46, SLC25A5, SLC25A51,
SLC26A11, SLC26A2, SLC26A6, SLC27A4, SLC29A3, SLC2A1, SLC2A13, SLC30A1, SLC30A4, SLC30A5, SLC30A6, SLC30A7, SLC30A9, SLC31A1, SLC31A2, SLC33A1, SLC35A1, SLC35A3, SLC35A4, SLC35A5, SLC35B1, SLC35B2, SLC35B3, SLC35B4, SLC35D1,
SLC35E1, SLC35E2A, SLC35E4, SLC35F5, SLC35F6, SLC35H1, SLC36A1, SLC36A4, SLC37A3, SLC37A4, SLC38A1, SLC38A10, SLC38A2, SLC38A6, SLC39A1, SLC39A10, SLC39A13, SLC39A14, SLC39A6, SLC39A7, SLC39A8, SLC39A9, SLC3A2, SLC41A1, SLC41A2,
SLC41A3, SLC43A1, SLC43A2, SLC44A1, SLC44A2, SLC46A1, SLC49A4, SLC4A1AP, SLC4A2, SLC4A7, SLC5A3, SLC5A6, SLC66A1, SLC6A6, SLC6A8, SLC6A9, SLC71A1, SLC71A2, SLC75A1, SLC7A1, SLC7A5, SLC7A6, SLC7A6OS, SLC9A1, SLC9A2,
SLC9A6, SLC9A8, SLC9D1, SLCO3A1, SLF2, SLIRP, SLIT2, SLK, SLMAP, SLTM, SLX1B, SLX4, SLX4IP, SMAD1, SMAD2, SMAD3, SMAD4, SMAD5, SMAD6, SMAD7, SMAP1, SMAP2, SMARCA4, SMARCA5, SMARCAD1,
SMARCB1, SMARCC1, SMARCC2, SMARCD1, SMARCD2, SMARCD3, SMARCE1, SMC2, SMC3, SMC4, SMC5, SMC6, SMCHD1, SMCR8, SMDT1, SMG1, SMG5, SMG6, SMG7, SMG8, SMG9, SMIM12, SMIM13, SMIM14, SMIM15,
SMIM19, SMIM3, SMIM7, SMNDC1, SMO, SMOX, SMPD2, SMPD4, SMU1, SMURF1, SMURF2, SMYD2, SMYD4, SMYD5, SNAI2, SNAP23, SNAP29, SNAP47, SNAPC1, SNAPC2, SNAPC3, SNAPC4, SNAPIN, SND1, SNHG1,
SNHG10, SNHG12, SNHG3, SNHG6, SNHG8, SNHG9, SNIP1, SNN, SNORA16A, SNORA21, SNORA24, SNORA26, SNORA33, SNORA3A, SNORA41, SNORA44, SNORA52, SNORA61, SNORA64, SNORA65, SNORA68, SNORA78, SNORA7A, SNORD100, SNORD110,
SNORD2, SNORD32A, SNORD33, SNORD34, SNORD35A, SNORD35B, SNORD38A, SNORD42A, SNORD42B, SNORD43, SNORD45B, SNORD45C, SNORD49A, SNORD49B, SNORD4A, SNORD52, SNORD55, SNORD58B, SNORD65, SNORD68, SNORD87, SNORD93, SNORD96A, SNORD99, SNRK,
SNRNP200, SNRNP25, SNRNP27, SNRNP35, SNRNP40, SNRNP48, SNRNP70, SNRPA, SNRPA1, SNRPB, SNRPB2, SNRPC, SNRPD1, SNRPD2, SNRPD3, SNRPE, SNRPF, SNRPG, SNTA1, SNTB1, SNTB2, SNU13, SNUPN, SNW1, SNX1,
SNX11, SNX13, SNX14, SNX16, SNX17, SNX18, SNX19, SNX2, SNX21, SNX24, SNX27, SNX3, SNX30, SNX33, SNX4, SNX5, SNX6, SNX7, SNX8, SNX9, SOAT1, SOBP, SOCS1, SOCS2, SOCS4,
SOCS5, SOCS6, SOCS7, SOD1, SOD2, SORBS1, SORCS2, SOS1, SOS2, SOWAHC, SOX11, SOX4, SOX9, SP1, SP2, SP3, SP4, SPAG7, SPAG9, SPARC, SPART, SPAST, SPATA1, SPATA17, SPATA2,
SPATA33, SPATA6, SPATS2, SPATS2L, SPC24, SPCS1, SPCS3, SPDL1, SPECC1, SPECC1L, SPEN, SPG11, SPG21, SPG7, SPHK2, SPIDR, SPIN1, SPINDOC, SPNS1, SPOCK2, SPOPL, SPPL2A, SPPL2B, SPPL3, SPR,
SPRED1, SPRED2, SPRING1, SPRTN, SPRY1, SPRY2, SPRY4, SPRYD3, SPRYD7, SPSB1, SPSB2, SPSB3, SPTAN1, SPTLC1, SPTLC2, SPTSSA, SPTY2D1, SQLE, SQSTM1, SRA1, SRBD1, SRD5A1, SRD5A3, SREBF1, SREBF2,
SREK1IP1, SRF, SRFBP1, SRGAP2, SRGAP3, SRM, SRP14, SRP19, SRP68, SRP72, SRP9, SRPK1, SRPRA, SRPRB, SRR, SRRD, SRRM1, SRRM2, SRRT, SRSF1, SRSF10, SRSF11, SRSF2, SRSF3, SRSF4,
SRSF5, SRSF6, SRSF7, SRSF9, SRXN1, SS18, SS18L1, SS18L2, SSB, SSBP1, SSBP2, SSBP3, SSBP4, SSC5D, SSH1, SSH2, SSMEM1, SSNA1, SSPN, SSR1, SSR2, SSR3, SSR4, SSRP1, SSU72,
SSX2IP, ST13, ST3GAL1, ST3GAL2, ST3GAL3, ST3GAL4, ST3GAL5, ST6GAL1, ST7L, STAC2, STAG1, STAG2, STAM, STAM2, STARD13, STARD3NL, STARD5, STARD6, STARD7, STAT3, STAT5B, STAU1, STAU2, STBD1, STC2,
STEAP1, STEAP2, STIM2, STIMATE, STIP1, STK11, STK16, STK17B, STK24, STK25, STK3, STK32C, STK35, STK38, STK38L, STK39, STK4, STK40, STKLD1, STOM, STOML1, STRADA, STRADB, STRAP, STRIP1,
STRIP2, STRN, STRN3, STRN4, STT3A, STT3B, STUB1, STX11, STX12, STX16, STX17, STX18, STX4, STX5, STX6, STX7, STX8, STXBP1, STXBP3, STXBP4, STXBP5, STYX, STYXL1, SUB1, SUCLA2,
SUCLG1, SUCLG2, SUCO, SUDS3, SUFU, SUGCT, SUGP1, SUGP2, SUGT1, SULF2, SUMO1, SUMO2, SUMO3, SUN1, SUN2, SUPT16H, SUPT3H, SUPT4H1, SUPT5H, SUPT6H, SUPT7L, SUPV3L1, SURF1, SURF2, SURF4,
SURF6, SUSD6, SUV39H2, SVEP1, SWAP70, SWI5, SWSAP1, SWT1, SYAP1, SYDE1, SYDE2, SYF2, SYMPK, SYNC, SYNCRIP, SYNE2, SYNE3, SYNJ1, SYNJ2, SYNJ2BP, SYNM, SYNRG, SYPL1, SYS1, SYT12,
SYVN1, SZRD1, SZT2, TAB1, TAB2, TAB3, TACC1, TACC3, TADA1, TADA2A, TADA2B, TADA3, TAF10, TAF11, TAF12, TAF15, TAF1B, TAF1C, TAF1D, TAF2, TAF3, TAF4, TAF4B, TAF5, TAF5L,
TAF6, TAF7, TAF9, TAGLN2, TAMM41, TANC1, TANC2, TANGO6, TAOK1, TAOK2, TAOK3, TAP2, TAPBPL, TAPT1, TARBP1, TARBP2, TARDBP, TARS1, TARS3, TAS1R1, TASOR, TASP1, TATDN1, TATDN2, TATDN3,
TAX1BP1, TAX1BP3, TBC1D1, TBC1D10A, TBC1D10B, TBC1D13, TBC1D15, TBC1D17, TBC1D20, TBC1D22A, TBC1D22B, TBC1D24, TBC1D2B, TBC1D31, TBC1D32, TBC1D4, TBC1D5, TBC1D7, TBC1D9B, TBCA, TBCB, TBCC, TBCCD1, TBCD, TBCE,
TBCEL, TBCK, TBK1, TBL1X, TBL1XR1, TBL2, TBL3, TBP, TBPL1, TBX1, TBX15, TBX18, TBX2, TBX3, TCAIM, TCEA1, TCEA2, TCEANC2, TCERG1, TCF12, TCF25, TCF3, TCF4, TCF7, TCF7L1,
TCF7L2, TCHP, TCIRG1, TCP1, TCP11L1, TCP11L2, TCTA, TCTN1, TDG, TDP1, TDRD3, TEAD1, TEAD3, TECPR1, TECPR2, TECR, TEDC2, TEFM, TEN1, TENM4, TENT2, TENT4A, TENT4B, TEPSIN, TERC,
TERF1, TERF2, TERF2IP, TESK1, TESK2, TET2, TET3, TEX10, TEX14, TEX2, TEX261, TEX264, TEX30, TFAM, TFB2M, TFCP2, TFDP1, TFDP2, TFE3, TFEB, TFG, TFIP11, TFPT, TFRC, TGDS,
TGFB1I1, TGFB2, TGFBR1, TGFBR2, TGFBRAP1, TGIF2, TGOLN2, TGS1, THADA, THAP1, THAP11, THAP12, THAP2, THAP3, THAP4, THAP6, THAP7, THBS1, THBS3, THNSL1, THOC1, THOC3, THOC5, THOC6, THOC7,
THRA, THRAP3, THUMPD1, THUMPD3, THYN1, TIA1, TIAL1, TIAM2, TICRR, TIGAR, TIGD2, TIGD5, TIMCC, TIMELESS, TIMM10, TIMM10B, TIMM17A, TIMM17B, TIMM22, TIMM23, TIMM29, TIMM44, TIMM50, TIMM8B, TIMM9,
TIMMDC1, TIMP3, TIPARP, TIPIN, TIPRL, TJAP1, TJP1, TKFC, TKT, TLCD3A, TLCD4, TLE1, TLE3, TLE4, TLE5, TLK1, TLK2, TLN1, TLNRD1, TLR4, TM2D1, TM2D2, TM2D3, TM7SF3, TM9SF1,
TM9SF2, TM9SF3, TM9SF4, TMA7, TMBIM1, TMBIM6, TMC6, TMCC1, TMCC2, TMCC3, TMCO1, TMCO4, TMCO6, TMED10, TMED2, TMED5, TMED7, TMED8, TMED9, TMEFF1, TMEM106B, TMEM11, TMEM115, TMEM116, TMEM123,
TMEM126A, TMEM127, TMEM128, TMEM129, TMEM131, TMEM131L, TMEM132A, TMEM135, TMEM138, TMEM147, TMEM14C, TMEM151A, TMEM158, TMEM160, TMEM161A, TMEM161B, TMEM165, TMEM167B, TMEM168, TMEM169, TMEM17, TMEM170B, TMEM175, TMEM179B, TMEM18,
TMEM183A, TMEM184B, TMEM185A, TMEM185B, TMEM186, TMEM198B, TMEM200A, TMEM201, TMEM203, TMEM208, TMEM209, TMEM214, TMEM217, TMEM219, TMEM222, TMEM229B, TMEM234, TMEM237, TMEM238, TMEM240, TMEM245, TMEM250, TMEM258, TMEM260, TMEM263,
TMEM266, TMEM278, TMEM33, TMEM38A, TMEM38B, TMEM39B, TMEM41B, TMEM42, TMEM43, TMEM47, TMEM50A, TMEM50B, TMEM59, TMEM60, TMEM62, TMEM63B, TMEM64, TMEM65, TMEM68, TMEM69, TMEM70, TMEM79, TMEM80, TMEM86A, TMEM87A,
TMEM87B, TMEM88, TMEM8B, TMEM94, TMEM97, TMEM98, TMEM9B, TMF1, TMOD3, TMPO, TMPPE, TMSB10, TMTC3, TMTC4, TMUB2, TMX1, TMX2, TMX3, TMX4, TNFAIP1, TNFAIP3, TNFRSF12A, TNFRSF1A, TNFRSF1B, TNFRSF21,
TNFSF9, TNIP2, TNK2, TNKS, TNKS2, TNNC1, TNPO1, TNPO2, TNPO3, TNRC18, TNRC6A, TNRC6B, TNRC6C, TNS3, TOB1, TOB2, TOE1, TOGARAM1, TOLLIP, TOM1, TOM1L2, TOMM20, TOMM22, TOMM34, TOMM40,
TOMM5, TOMM6, TOMM70, TOP1, TOP2A, TOP2B, TOP3A, TOP3B, TOPBP1, TOPORS, TOR1A, TOR1AIP1, TOR1AIP2, TOR1B, TOR2A, TOR3A, TOX4, TP53, TP53BP1, TP53BP2, TP53INP1, TP53INP2, TP53RK, TPBG, TPD52,
TPD52L1, TPD52L2, TPM1, TPM2, TPM4, TPMT, TPP2, TPR, TPRA1, TPRG1L, TPRKB, TPST2, TPT1, TPX2, TRA2A, TRA2B, TRAF4, TRAF5, TRAF6, TRAF7, TRAFD1, TRAIP, TRAK2, TRAM1, TRAM2,
TRAP1, TRAPPC10, TRAPPC11, TRAPPC12, TRAPPC14, TRAPPC2L, TRAPPC3, TRAPPC4, TRAPPC5, TRAPPC6A, TRAPPC6B, TRAPPC8, TRDMT1, TRERF1, TRIAP1, TRIB1, TRIB3, TRIM11, TRIM13, TRIM24, TRIM25, TRIM26, TRIM27, TRIM28, TRIM3,
TRIM32, TRIM33, TRIM35, TRIM37, TRIM39, TRIM41, TRIM44, TRIM46, TRIM47, TRIM59, TRIM8, TRIO, TRIP10, TRIP11, TRIP12, TRIP4, TRIP6, TRIR, TRIT1, TRMO, TRMT1, TRMT10A, TRMT10C, TRMT11, TRMT112,
TRMT1L, TRMT2A, TRMT44, TRMT5, TRMT6, TRMT61B, TRMU, TRNAU1AP, TRNT1, TROAP, TRPC1, TRPC4AP, TRPM4, TRPM7, TRPS1, TRRAP, TRUB1, TSACC, TSC1, TSC22D1, TSC22D2, TSC22D4, TSEN15, TSEN2, TSEN34,
TSEN54, TSFM, TSG101, TSHZ1, TSHZ3, TSKU, TSLIG1, TSLIG2, TSLIG3A, TSLIG3B, TSLIG3C, TSN, TSNAX, TSNAXIP1, TSPAN12, TSPAN14, TSPAN3, TSPAN31, TSPAN33, TSPAN4, TSPAN5, TSPO, TSPYL1, TSPYL5, TSR1,
TSR2, TSR3, TSSC4, TSTD2, TTBK2, TTC13, TTC14, TTC17, TTC19, TTC23, TTC28, TTC3, TTC32, TTC33, TTC39B, TTC39C, TTC4, TTC7A, TTC7B, TTC9, TTC9C, TTF1, TTI2, TTK, TTL,
TTLL11, TTLL13, TTLL4, TTLL5, TTLL7, TTPAL, TTYH2, TTYH3, TUBA1A, TUBA1B, TUBA1C, TUBB, TUBB2A, TUBB2B, TUBB4B, TUBB6, TUBD1, TUBE1, TUBG1, TUBGCP2, TUBGCP4, TUBGCP5, TUFM, TUG1, TULP3,
TULP4, TUSC1, TUSC2, TUT1, TUT4, TUT7, TVP23B, TWF1, TWF2, TWIST1, TWIST2, TWNK, TXN2, TXNDC11, TXNDC12, TXNDC15, TXNDC16, TXNDC17, TXNDC5, TXNDC9, TXNL1, TXNL4A, TXNL4B, TXNRD2, TYK2,
TYMS, TYSND1, TYW1, TYW2, TYW3, TYW5, U2AF1, U2AF2, U2SURP, UAP1, UBA2, UBA3, UBA5, UBA52, UBA6, UBAC2, UBALD1, UBALD2, UBAP1, UBAP2, UBAP2L, UBASH3B, UBB, UBC, UBE2B,
UBE2D1, UBE2D2, UBE2D3, UBE2E1, UBE2E3, UBE2F, UBE2G1, UBE2G2, UBE2H, UBE2I, UBE2J1, UBE2J2, UBE2K, UBE2L3, UBE2M, UBE2N, UBE2O, UBE2Q1, UBE2Q2, UBE2R2, UBE2S, UBE2V1, UBE2V2, UBE2W, UBE2Z,
UBE3A, UBE3B, UBE3C, UBE3D, UBE4B, UBFD1, UBIAD1, UBL3, UBL5, UBLCP1, UBN1, UBN2, UBOX5, UBP1, UBQLN1, UBQLN2, UBQLN4, UBR1, UBR2, UBR3, UBR4, UBR5, UBR7, UBTD1, UBTD2,
UBTF, UBXN1, UBXN11, UBXN2A, UBXN2B, UBXN4, UBXN7, UBXN8, UCHL3, UCHL5, UCK1, UCK2, UCKL1, UEVLD, UFC1, UFD1, UFL1, UFM1, UFSP1, UGCG, UGDH, UGGT1, UGGT2, UHMK1, UHRF1,
UHRF2, UIMC1, ULK1, ULK2, ULK3, UMPS, UNC119, UNC119B, UNC45A, UNC50, UNC5B, UNC5C, UNG, UNK, UNKL, UPF1, UPF2, UQCC1, UQCC3, UQCC4, UQCC5, UQCC6, UQCR10, UQCR11, UQCRB,
UQCRC1, UQCRC2, UQCRFS1, UQCRH, UQCRQ, URGCP, URI1, URM1, UROS, USB1, USE1, USF1, USF2, USF3, USHBP1, USO1, USP1, USP10, USP11, USP12, USP13, USP14, USP15, USP16, USP19,
USP21, USP22, USP24, USP25, USP27X, USP28, USP3, USP30, USP31, USP32, USP33, USP34, USP36, USP38, USP39, USP4, USP40, USP42, USP43, USP45, USP46, USP47, USP48, USP49, USP5,
USP53, USP6NL, USP7, USP8, USP9X, USPL1, UST, UTP11, UTP14C, UTP15, UTP18, UTP20, UTP23, UTP25, UTP3, UTP4, UTP6, UVRAG, UVSSA, UXS1, VAC14, VAMP1, VAMP2, VAMP3, VAMP4,
VAMP5, VANGL1, VANGL2, VAPA, VAPB, VARS1, VARS2, VASH2, VASP, VAT1, VAV2, VAV3, VCF1, VCL, VCP, VCPIP1, VCPKMT, VDAC1, VDAC2, VDAC3, VEGFA, VEGFB, VEGFC, VEZF1, VEZT,
VGLL3, VHL, VIM, VIPAS39, VIRMA, VKORC1, VKORC1L1, VLDLR, VMA12, VMA21, VMA22, VMAC, VMP1, VOPP1, VPREB1, VPS11, VPS13A, VPS13B, VPS13C, VPS16, VPS18, VPS25, VPS26A, VPS26B, VPS26C,
VPS28, VPS29, VPS33A, VPS33B, VPS35, VPS35L, VPS36, VPS37A, VPS37B, VPS37C, VPS37D, VPS39, VPS41, VPS45, VPS4A, VPS4B, VPS52, VPS53, VPS54, VPS72, VPS8, VPS9D1, VRK2, VSIG10, VTA1,
VTI1A, VTI1B, VWA8, WAC, WAPL, WARS1, WARS2, WASF1, WASF2, WASHC1, WASHC4, WASHC5, WASL, WBP1, WBP11, WBP1L, WBP4, WDFY1, WDFY2, WDFY3, WDHD1, WDR1, WDR11, WDR12, WDR18,
WDR20, WDR25, WDR26, WDR27, WDR3, WDR33, WDR36, WDR37, WDR4, WDR41, WDR43, WDR45B, WDR46, WDR47, WDR48, WDR5, WDR53, WDR55, WDR59, WDR5B, WDR6, WDR70, WDR73, WDR74, WDR75,
WDR77, WDR82, WDR83, WDR89, WDR91, WDR93, WDSUB1, WDTC1, WEE1, WFS1, WHAMM, WHR1, WHRN, WIPF1, WIPI1, WIPI2, WIZ, WLS, WNK1, WNT10A, WNT9A, WRAP53, WRAP73, WRN, WRNIP1,
WSB1, WSB2, WTAP, WTIP, WWC2, WWOX, WWP1, WWP2, WWTR1, XBP1, XKR6, XPA, XPC, XPNPEP3, XPO1, XPO4, XPO5, XPO6, XPO7, XPOT, XPR1, XRCC1, XRCC2, XRCC3, XRCC6,
XRN1, XRN2, XXYLT1, YAE1, YAF2, YAP1, YARS1, YARS2, YBEY, YBX1, YBX3, YEATS2, YES1, YIF1B, YIPF2, YIPF3, YIPF4, YIPF5, YIPF6, YJU2, YJU2B, YKT6, YLPM1, YME1L1, YOD1,
YPEL2, YPEL3, YPEL5, YRDC, YTHDC1, YTHDC2, YTHDF1, YTHDF2, YTHDF3, YWHAB, YWHAE, YWHAG, YWHAH, YWHAQ, YY1, ZBED3, ZBED4, ZBED6, ZBTB1, ZBTB10, ZBTB11, ZBTB12, ZBTB14, ZBTB17, ZBTB2,
ZBTB21, ZBTB24, ZBTB25, ZBTB26, ZBTB34, ZBTB37, ZBTB39, ZBTB4, ZBTB40, ZBTB41, ZBTB43, ZBTB44, ZBTB45, ZBTB46, ZBTB48, ZBTB49, ZBTB5, ZBTB6, ZBTB7A, ZBTB7B, ZBTB7C, ZBTB8A, ZBTB9, ZC2HC1A, ZC3H11A,
ZC3H12C, ZC3H13, ZC3H14, ZC3H15, ZC3H18, ZC3H3, ZC3H4, ZC3H6, ZC3H7A, ZC3H8, ZC3HAV1, ZC3HAV1L, ZC3HC1, ZCCHC10, ZCCHC14, ZCCHC17, ZCCHC2, ZCCHC24, ZCCHC4, ZCCHC7, ZCCHC8, ZCCHC9, ZCRB1, ZCWPW1, ZDHHC1,
ZDHHC12, ZDHHC13, ZDHHC16, ZDHHC17, ZDHHC18, ZDHHC20, ZDHHC21, ZDHHC24, ZDHHC3, ZDHHC4, ZDHHC5, ZDHHC6, ZDHHC7, ZDHHC8, ZEB1, ZFAND2A, ZFAND2B, ZFAND3, ZFAND4, ZFAND5, ZFC3H1, ZFHX3, ZFHX4, ZFP1, ZFP2,
ZFP28, ZFP30, ZFP36, ZFP36L1, ZFP36L2, ZFP62, ZFP64, ZFP69, ZFP82, ZFP90, ZFP91, ZFR, ZFTA, ZFX, ZFYVE16, ZFYVE19, ZFYVE21, ZFYVE27, ZGPAT, ZGRF1, ZHX1, ZHX2, ZHX3, ZIC1, ZIC2,
ZIK1, ZKSCAN1, ZKSCAN7, ZKSCAN8, ZMAT3, ZMAT5, ZMIZ1, ZMIZ2, ZMPSTE24, ZMYM1, ZMYM2, ZMYM4, ZMYM5, ZMYND11, ZMYND12, ZMYND19, ZNF106, ZNF112, ZNF12, ZNF142, ZNF143, ZNF146, ZNF148, ZNF169, ZNF174,
ZNF175, ZNF18, ZNF180, ZNF184, ZNF2, ZNF202, ZNF207, ZNF208, ZNF212, ZNF213, ZNF219, ZNF22, ZNF235, ZNF236, ZNF24, ZNF248, ZNF250, ZNF251, ZNF266, ZNF267, ZNF275, ZNF276, ZNF277, ZNF280B, ZNF280C,
ZNF280D, ZNF281, ZNF282, ZNF292, ZNF3, ZNF316, ZNF317, ZNF318, ZNF319, ZNF32, ZNF322, ZNF326, ZNF329, ZNF335, ZNF341, ZNF346, ZNF354A, ZNF354C, ZNF358, ZNF362, ZNF365, ZNF367, ZNF382, ZNF384, ZNF394,
ZNF395, ZNF397, ZNF398, ZNF407, ZNF408, ZNF410, ZNF414, ZNF420, ZNF426, ZNF428, ZNF43, ZNF436, ZNF438, ZNF444, ZNF445, ZNF446, ZNF451, ZNF462, ZNF48, ZNF496, ZNF507, ZNF511, ZNF512B, ZNF513, ZNF516,
ZNF518B, ZNF519, ZNF521, ZNF524, ZNF526, ZNF551, ZNF563, ZNF566, ZNF574, ZNF579, ZNF580, ZNF592, ZNF593, ZNF598, ZNF606, ZNF609, ZNF613, ZNF622, ZNF623, ZNF627, ZNF628, ZNF629, ZNF638, ZNF639, ZNF644,
ZNF646, ZNF653, ZNF655, ZNF664, ZNF665, ZNF668, ZNF669, ZNF672, ZNF687, ZNF689, ZNF691, ZNF697, ZNF703, ZNF704, ZNF706, ZNF710, ZNF729, ZNF746, ZNF76, ZNF764, ZNF768, ZNF770, ZNF771, ZNF777, ZNF780A,
ZNF780B, ZNF784, ZNF786, ZNF787, ZNF790, ZNF8, ZNF800, ZNF827, ZNF830, ZNF839, ZNF865, ZNF878, ZNF91, ZNF93, ZNFX1, ZNHIT1, ZNHIT2, ZNHIT3, ZNHIT6, ZNRD2, ZNRF1, ZNRF2, ZNRF3, ZPR1, ZRANB2,
ZRANB3, ZSCAN2, ZSCAN26, ZSCAN29, ZSWIM3, ZSWIM6, ZSWIM7, ZSWIM8, ZUP1, ZW10, ZWILCH, ZWINT, ZXDC, ZYG11B, ZYX, ZZEF1, ZZZ3
